Organism: Homo sapiens
Source: Harmonizome dataset Reactome Pathways 2024
Set type: pathway
Association: protein-pathway associations from curated pathways
Measurement: association by literature curation

Genes (97):
PTPN11, CD44, CAMK2D, TRIM68, SP100, PTPN6, IRF2, TRIM29, HLA-F, IRF1, CAMK2B, STAT1, IRF7, FCGR1A, TRIM45, GBP6, TRIM26, IRF3, TRIM8, SOCS3, PTPN1, HLA-DRB3, GBP4, MT2A, CAMK2G,
HLA-A, TRIM48, HLA-DPB1, JAK1, GBP5, PML, OASL, IFNGR2, IRF8, HLA-C, YBX1, IRF9, IRF5, JAK2, HLA-DRB4, HLA-DRA, IRF6, TRIM25, TRIM21, SOCS1, TRIM38, GBP2, HLA-DRB5, TRIM62, IFI30,
HLA-DRB1, MAPK3, GBP3, ICAM1, OAS1, TRIM22, HLA-G, TRIM31, CAMK2A, HLA-E, HLA-DQB2, TRIM35, MAPK1, OAS2, CIITA, OAS3, NCAM1, TRIM5, IRF4, TRIM34, HLA-B, PTAFR, VCAM1, TRIM6, IFNG,
RAF1, B2M, PTPN2, TRIM17, TRIM10, PRKCD, TRIM2, HLA-DQA2, GBP1, SUMO1, TRIM46, HLA-DQB1, HLA-DPA1, TRIM3, HFE, HLA-DQA1, SMAD7, GBP7, MID1, TRIM14, IFNGR1, PIAS1

Set: Interferon gamma signaling
Link: https://reactome.org/PathwayBrowser/#/R-HSA-877300
